somatic cell
Danio rerio, ZFIN single-gene phenotypes, by affected structure or process

A cell of an organism that does not pass on its genetic material to the organism's offspring (i.e. a non-germ line cell).

Identifier: ZFA:0009386
Parent terms: is a cell
Child terms with annotated genes: kidney cell (3); connective tissue cell (1)
Aspect: zebrafish anatomy

Genes whose perturbation gives this phenotype (1):
- nr0b1 (nuclear receptor subfamily 0, group B, member 1): (cell population proliferation decreased occurrence) nr0b1<zf716/zf716> (AB) ZDB-PUB-160610-17

Further genes annotated to more specific terms (3):
alms1, rag1, npc2.1
